medulloblastoma SHH activated and TP53 mutant
Homo sapiens, Rat Genome Database disease ontology annotations

A medulloblastoma SHH activated that is characterized as a molecular subtype by activation of the sonic hedgehog (SHH) pathway and the presence of TP53 mutations.

Identifier: DOID:0080704
Parent terms: is a medulloblastoma SHH activated
Evidence codes: IAGP association of genotype and phenotype

Genes annotated directly (2):
- DDX3X (DEAD-box helicase 3 X-linked): IAGP from ClinVar PMID:22722829
- TP53 (tumor protein p53): IAGP from ClinVar PMID:11793474; IAGP from ClinVar PMID:12826609
